Compound: PD233241
Species: Homo sapiens
Database: Probes & Drugs

Targets (14):
- ALDH1A1 (aldehyde dehydrogenase 1 family member A1): biochemical pActivity 4.5
- CYP1A2 (cytochrome P450 family 1 subfamily A member 2): biochemical pActivity 6.1
- CYP2C19 (cytochrome P450 family 2 subfamily C member 19): biochemical pActivity 5.0
- CYP2C9 (cytochrome P450 family 2 subfamily C member 9): biochemical pActivity 4.85
- CYP3A4 (cytochrome P450 family 3 subfamily A member 4): biochemical pActivity 5.9
- GAA (alpha glucosidase): biochemical pActivity 4.45
- HPGD (15-hydroxyprostaglandin dehydrogenase): biochemical pActivity 4.6
- HSD17B10 (hydroxysteroid 17-beta dehydrogenase 10): biochemical pActivity 4.9
- KDM4E (lysine demethylase 4E): biochemical pActivity 4.8
- KMT2A (lysine methyltransferase 2A): biochemical pActivity 4.4
- LEF: biochemical pActivity 4.9
- MEN1 (menin 1): biochemical pActivity 4.4
- MITF (melanocyte inducing transcription factor): cellular pActivity 4.79
- NOD2 (nucleotide binding oligomerization domain containing 2): biochemical pActivity 5.11
